SERPINA3 (Homo sapiens): relations recorded in curated interaction databases

SERPINA3 interacts with ABCC5 (BioGRID) [PMID 21988832]; ADAMTS4 (HPRD) [PMID 16099106]; ADH1B (IntAct/BioGRID) [PMID 21988832]; AGPAT1 (BioGRID) [PMID 33961781]; AIFM1 (BioGRID) [PMID 33961781]; APP (IntAct/HPRD) [PMID 10048303, 32814053]; APTX (BioGRID) [PMID 33961781]; ARPC1B (BioGRID) [PMID 36380368]; ASXL1 (BioGRID) [PMID 36180891]; ATP6AP2 (BioGRID) [PMID 33961781]; ATP6V1A (IntAct) [PMID 21674799]; ATP6V1B1 (BioGRID) [PMID 21674799]; C18orf21 (BioGRID) [PMID 33961781]; C1QBP (IntAct) [PMID 28565870]; CASP6 (IntAct) [PMID 32814053]; CCNC (BioGRID) [PMID 33961781]; CCR1 (BioGRID) [PMID 33961781]; CDK15 (IntAct/BioGRID) [PMID 28514442, 33961781]; CELA1 (HPRD) [PMID 7759598]; CFTR (IntAct) [PMID 35156780]; CIR1 (BioGRID) [PMID 33961781]; CLU (BioGRID) [PMID 24981860]; CMA1 (HPRD) [PMID 8226889]; CP (BioGRID) [PMID 24981860]; CTRB1 (HPRD) [PMID 2435303].
SERPINA3 interacts with CTRC (HPRD) [PMID 9635374]; CTRL (HPRD) [PMID 8267879]; CTSG (BIND/BioGRID/HPRD) [PMID 10512690, 15131125, 33961781]; DDX19B (IntAct/BioGRID) [PMID 26186194, 28514442]; DDX31 (IntAct/BioGRID) [PMID 28514442, 33961781]; DDX60 (BioGRID) [PMID 33961781]; DNAJC1 (IntAct/BioGRID/HPRD) [PMID 14668352]; EBF2 (BioGRID) [PMID 33961781]; EGFL8 (BioGRID) [PMID 33961781]; ELANE (BioGRID/HPRD) [PMID 8718849]; ELOA2 (BioGRID) [PMID 33961781]; EMC4 (BioGRID) [PMID 33961781]; ERBB2 (HPRD) [PMID 10829039]; F5 (HPRD) [PMID 8216224]; FAM227B (BioGRID) [PMID 33961781]; FANCD2 (BioGRID) [PMID 31180492]; FGB (BioGRID) [PMID 24981860]; FGF11 (BioGRID) [PMID 28027390]; FMNL2 (BioGRID) [PMID 33961781]; FSTL1 (BioGRID) [PMID 33961781]; GABPA (BioGRID) [PMID 33961781]; GC (BioGRID) [PMID 24981860]; GDPD1 (IntAct/BioGRID) [PMID 26186194, 28514442, 33961781]; GJB5 (BioGRID) [PMID 33961781]; GNG8 (BioGRID) [PMID 33961781].
SERPINA3 interacts with GOT1 (BioGRID) [PMID 33961781]; HBB (BioGRID) [PMID 24981860]; HCN1 (BioGRID) [PMID 33961781]; HOXB1 (HPRD) [PMID 123121]; HP (BioGRID) [PMID 24981860]; HPX (BioGRID) [PMID 24981860]; HSP90AA1 (BioGRID) [PMID 31273033]; KLHL11 (BioGRID) [PMID 33961781]; KLK13 (BioGRID) [PMID 14687906]; KLK2 (BioGRID/HPRD) [PMID 9428387]; KLK3 (IntAct/HPRD) [PMID 11317942, 22806587]; KLK4 (HPRD) [PMID 11735417]; LAMC3 (BioGRID) [PMID 21988832]; LAMP2 (IntAct) [PMID 32814053]; LCN1 (BioGRID) [PMID 24981860]; LMNB1 (IntAct/BioGRID) [PMID 21988832]; LRP1 (BIND) [PMID 15131125]; MATN2 (BioGRID) [PMID 33961781]; MBNL1 (BioGRID) [PMID 33961781]; MED24 (BioGRID) [PMID 33961781]; MIA3 (BioGRID) [PMID 33961781]; MMP1 (HPRD) [PMID 1311327]; MOGAT3 (BioGRID) [PMID 33961781]; MPI (IntAct/BioGRID) [PMID 28514442, 33961781]; MRM1 (BioGRID) [PMID 33961781].
SERPINA3 interacts with MST1 (HPRD) [PMID 11274154]; NECTIN2 (BioGRID) [PMID 33961781]; NFAM1 (BioGRID) [PMID 33961781]; NFKB1 (BioGRID) [PMID 21988832]; NRSN1 (BioGRID) [PMID 33961781]; NSD2 (IntAct/BioGRID) [PMID 24981860]; NUDT3 (BioGRID) [PMID 33961781]; OR2A4 (BioGRID) [PMID 33961781]; ORM1 (BioGRID) [PMID 24981860]; P2RX6 (BioGRID) [PMID 33961781]; PCP4 (BioGRID) [PMID 33961781]; PDE6D (BioGRID) [PMID 33961781]; PHAF1 (IntAct/BioGRID) [PMID 26186194, 28514442, 33961781]; PHF11 (BioGRID) [PMID 33961781]; PINK1 (BioGRID) [PMID 33961781]; PLD5 (BioGRID) [PMID 33961781]; POLA1 (HPRD) [PMID 3490907]; POLR1H (BioGRID) [PMID 21988832]; PPP2R2B (BioGRID) [PMID 33961781]; PRR4 (BioGRID) [PMID 24981860]; PRSS16 (BioGRID) [PMID 33961781]; PSMA3 (BioGRID) [PMID 22079093]; RAB11A (BioGRID) [PMID 33961781]; RABGGTA (BioGRID) [PMID 33961781]; RANBP9 (BioGRID) [PMID 35833506].
SERPINA3 interacts with RHBDD1 (BioGRID) [PMID 33961781]; RNF115 (BioGRID) [PMID 33961781]; RPS2P32 (BioGRID) [PMID 33961781]; SARAF (BioGRID) [PMID 33961781]; SCGB1D1 (BioGRID) [PMID 33961781]; SENP2 (BioGRID) [PMID 29969578]; SERPINA1 (BioGRID) [PMID 24981860]; SFXN4 (BioGRID) [PMID 33961781]; SGCD (IntAct/BioGRID) [PMID 23414517]; SH2D3A (BioGRID) [PMID 33961781]; SH3GLB1 (IntAct) [PMID 32814053]; SINHCAF (IntAct/BioGRID) [PMID 28514442, 33961781]; SKI (BioGRID) [PMID 33961781]; SLC37A4 (BioGRID) [PMID 33961781]; SNX27 (IntAct/BioGRID) [PMID 28514442, 33961781]; SSUH2 (BioGRID) [PMID 33961781]; STATH (BioGRID) [PMID 24981860]; STUB1 (IntAct) [PMID 32814053]; STX17 (BioGRID) [PMID 33961781]; TBC1D22B (IntAct/BioGRID) [PMID 28514442, 33961781]; TEFM (BioGRID) [PMID 33961781]; TF (BioGRID) [PMID 24981860]; THAP10 (BioGRID) [PMID 33961781]; TMEM176B (BioGRID) [PMID 33961781]; TRIM41 (BioGRID) [PMID 33961781].
SERPINA3 interacts with TWF1 (BioGRID) [PMID 33961781]; UBE2U (BioGRID) [PMID 33961781]; UPK1A (BioGRID) [PMID 33961781]; VPS29 (IntAct) [PMID 32814053]; VPS33A (IntAct) [PMID 32814053]; ZDHHC6 (BioGRID) [PMID 33961781]; ZIC1 (IntAct/BioGRID) [PMID 28514442, 33961781]; ZNF674 (BioGRID) [PMID 33961781].
SERPINA3 is in a complex with CTSG (CORUM) [PMID 15131125].